distal arthrogryposis type 5
Xenopus laevis, Alliance of Genome Resources disease annotations

A distal arthrogryposis characterized by distal arthrogryposis with ocular abnormalities that has material basis in heterozygous gain of function mutation in the PIEZO2 gene on chromosome 18p11.22-p11.21.

Identifier: DOID:0111608
Synonyms: arthrogryposis-oculomotor limitation-electroretinal anomalies syndrome; arthrogryposis with oculomotor limitation and electroretinal abnormalities; DA5; DAIIB; distal arthrogryposis type IIb; distal arthrogryposis with ophthalmoplegia
Parent terms: is a distal arthrogryposis; is a autosomal dominant disease; is a ophthalmoplegia; is a retinal disease
Evidence codes: IEA electronic annotation

Associated genes (2):
- piezo2.L (piezo-type mechanosensitive ion channel component 2 L homeolog): implicated via orthology, IEA based on PIEZO2 (Hsa)
- piezo2.S (piezo-type mechanosensitive ion channel component 2 S homeolog): implicated via orthology, IEA based on PIEZO2 (Hsa)
